# FA complex (Fanconi anemia complex)

Organism: Homo sapiens
Source: Harmonizome dataset CORUM Protein Complexes
Set type: protein complex
Association: protein-protein complex associations from curated complexes
Measurement: association by literature curation

Genes (12):
RPA1, FANCF, FANCM, BLM, RMI1, FANCE, TOP3A, FANCG, FANCL, FANCC, FANCA, FANCB

Link: http://mips.helmholtz-muenchen.de/genre/proj/corum/complexdetails.html?id=1152
